MP:0000460 mandible hypoplasia
Mus musculus, Enrichr library MGI Mammalian Phenotype 2017

Set type: genes associated with a phenotype

Genes (24):
Acvr2a, Asxl1, Cnbp, Dlg1, Ece1, Edn1, Eya1, Fgfrl1, Fuz, Gpc3, Gsc, Hand2, Mks1, Nabp2, Prdm16, Prrx1, Rpgrip1l, Sc5d, Smad2, Tcof1, Tmem67, Tnfsf11, Vps25, Zeb1
